Organism: Homo sapiens
Source: ChEA3 tissue library, innate immunity
Content: genes co-expressed with the factor in samples of this tissue

Co-expressed genes (300):
MDGA2, GDAP1, GRIK1, PIK3R3, MID1, CASC3, SCAMP1, DZIP1, YLPM1, GXYLT1, RUFY3, YES1, CDC42BPA, CCDC102B, MAP1B, KLHL27, MMP16, LSM14A, SGCB, CXADR, AP2B1, MLF1, KATNAL1, SCRN1, MYH10,
CLCN3, FBXO11, PCDH7, MYEF2, FNBP1L, CEBPG, TMEFF2, PTPN11, TSPAN6, CNTNAP2, SPTBN1, ENAH, RP3-403A15.5, SMARCA1, PLP1, ROBO1, TUSC3, CASD1, WNT3, NGRN, ZEB1, PCDHB10, DENND2A, PNMA2, MARK1,
ABI2, PEG3, TCAF1, MBOAT2, ANK2, NSD3, MPDZ, TJP1, KIF3A, MAP2, KIF5C, SEPTIN7, ZNF606, KIAA1549, MTX3, FZD3, PDE3A, FSTL5, TMEM200C, ARMCX3, ZNF354C, GRIA4, PCDHB2, PARD3B, MYO16,
FAT1, NCKAP1, NRCAM, PDE1C, SEPTIN2, MAPK10, FAT3, ADGRL2, DZIP3, WNK3, MATR3, C14orf132, SYT11, EPB41L4B, FER, CNTN4, TSPYL4, HNRNPA3P6, PCDHA6, PARD3, AFDN, CEP290, ATAD1, CDH2, SPAST,
DYNC1LI2, NCAM2, LRRC4C, GNAI1, PPP1R9A, AFAP1, ASXL3, ANKRD50, SCN2A, TP53BP1, MAP9, PFN2, NCBP2, CETN3, ENOX1, PPP1CB, PNMA8A, SLC35F1, MCC, MAP6, ZNF711, NOVA2, KIF5A, DDAH1, CASK,
TTC3, COL4A5, RCN1, B3GALNT1, ZNF536, SCN3A, ZNF532, DCLK1, GPM6B, GRIA3, ELAVL2, SEMA6A, GPRASP1, CFDP1, LRCH2, FAM171B, DPP10, RAD17, ADGRL3, BTBD3, NMNAT2, PAX3, IRS1, SDK1, CNTN1,
PLS3, CPLX2, NAP1L2, CBX1, WASF3, FRRS1L, PGAP1, NAP1L1, RBFOX2, NLGN4X, RSF1, KIFAP3, SEPTIN11, NAP1L3, PCDH10, PCDH17, ADGRB3, PTPN21, DHX40, GPRASP2, MAGI1, DLG3, CSRNP3, MSL1, NALF1,
MRFAP1L1, IGDCC4, TRIM2, SOX9, FAM184A, TCEAL5, SPIN1, TMEFF1, TENM3, SYT1, RCN2, ZFYVE9, EFNB2, NES, GOLGA6L9, HLTF, TRIM9, KIAA0408, ARMCX4, UNC13A, NOS1AP, CTNND2, PDZRN3, PYGO1, KIAA1549L,
ST8SIA1, CANX, FAM171A1, SLC12A2, HTATSF1, DAB1, AKT3, TMEM178B, LRP6, PHF21B, COL11A1, AKAP6, FLRT3, FMN2, SOX11, AMOTL1, PPFIA2, MAGI3, SLC30A9, NINL, NBEA, DBN1, SMAD1, PCDHGB7, CAP2,
PRICKLE2, FZD10, POU3F4, STOX2, DYNC1H1, RFX3, KIF21A, AGAP1, TMEM47, YAP1, NOL4, RP11-382A20.3, ARHGEF25, TSPAN5, PTPRG, HPCAL4, JAM3, ERBB4, PAFAH1B1, HMGN1, FEZ1, PREX2, CADPS, VANGL2, DNALI1,
DLG5, POU3F2, ROBO2, SLC8A3, PTPRD, DACH1, OBSL1, SCHIP1, SCRN3, BEX1, PPP1R3C, THSD7A, RABGAP1, UNC5D, PLCB1, ZIC4, ADCY1, ATRX, SGCE, EPB41L5, ZIC1, IL17RD, CAMK4, SULT1C4, PLEKHG1,
BICD1, TMEM132D, KCTD3, SORBS1, ALKBH8, GRIA1, USP22, PIEZO2, TOX3, CNN3, PAM, ID4, GOLGA2P10, DCLK2, CLIP3, PAK3, SERTAD4, ZNF286A, FAT4, PRKCI, CLVS2, SV2A, KLF7, POU3F3, JAM2

Transcription factor: MSANTD4 (Myb/SANT DNA binding domain containing 4 with coiled-coils)
